# Smith-McCort dysplasia

Organism: Danio rerio
Source: Alliance of Genome Resources disease annotations
Evidence codes: IEA electronic annotation

A Dyggve-Melchior-Clausen disease that is characterized by short limbs and a short trunk with a barrel-shaped chest.

Associated genes (10):
- dym (dymeclin): implicated via orthology, IEA based on Dym (Mmu)
- rab10 (RAB10, member RAS oncogene family): implicated via orthology, IEA based on SEC4 (Sce)
- rab12 (RAB12, member RAS oncogene family): implicated via orthology, IEA based on SEC4 (Sce)
- rab13 (RAB13, member RAS oncogene family): implicated via orthology, IEA based on SEC4 (Sce)
- rab3aa (RAB3A, member RAS oncogene family, a): implicated via orthology, IEA based on SEC4 (Sce)
- rab3ab (RAB3A, member RAS oncogene family, b): implicated via orthology, IEA based on SEC4 (Sce)
- rab3b (RAB3B, member RAS oncogene family): implicated via orthology, IEA based on SEC4 (Sce)
- rab3db (RAB3D, member RAS oncogene family, b): implicated via orthology, IEA based on SEC4 (Sce)
- rab8a (RAB8A, member RAS oncogene family): implicated via orthology, IEA based on SEC4 (Sce)
- rab8b (RAB8B, member RAS oncogene family): implicated via orthology, IEA based on SEC4 (Sce)

Further genes annotated to more specific terms (1):
rab33ba

Identifier: DOID:0060247
Synonyms: SMC
Parent terms: is a Dyggve-Melchior-Clausen disease
Child terms with annotated genes: Smith-McCort dysplasia 1 (1); Smith-McCort dysplasia 2 (1)
